Set: AVPR1B IDG GPCR ARCHS4 coexpression
Species: Homo sapiens
Database: Enrichr library ARCHS4 IDG Coexp
Set type: genes whose expression correlates most with the named gene across public RNA-seq samples
Resource: http://amp.pharm.mssm.edu/archs4

Genes (299):
CYP2U1, ENDOG, SPSB3, RP11-1223D19.1, MSRA, RP11-404P21.8, UBA7, REC8, RUFY4, C3orf80, AC109631.1, KRT18P41, INKA1, RP11-434D2.9, CCDC175, RP11-763B22.3, RP11-432N13.2, CCDC42, CCDC142, ANAPC5, MFNG, ZSWIM2, DERL3, RP11-242D8.2, AC129492.1,
CHTF8, LIPT2, AARS2, TMEM121, HPDL, RP11-409K20.7, ECEL1P1, HMGB3P20, QTRT1, ARHGDIB, CDK5RAP3, PTGS1, TPST2, MCM3, ELMO1, DDAH2, SYK, ARMC5, SLC5A5, SAXO6, WRNIP1, ORAI3, CLDND2, NANOGP5, GMFG,
COMT, HSF1, RP11-488L18.6, RP11-351I24.3, DUSP23, GSTK1, STAG3L3, AC090945.1, AC009299.4, CPXM1, PEX6, ZNF792, FAM30C, AIF1, CDCA7, OGFOD3, LAMTOR1, ZNRF2P1, GATA2, CHST13, HHEX, SLC17A9, NAPRT, SCAND1, ACAP1,
PEX10, FAM169BP, NANOS3, TRMT2A, CTSF, AF146191.1, HOXA9, LRRC63, SCRN2, SRSF9, CCS, MBOAT7, ABHD17AP6, IDNK, IFT122, LEMD2, LIG1, ERG, IGHJ2P, PRSS57, ARL6IP4, OR52N2, NPEPL1, GEMIN4, SAMD10,
RIOX1, RNPS1, FBXL15, ME3, DRAP1, ORAI1, CTD-2554C21.2, EMID1, RP11-420K14.2, UPK3BP1, POLD2, AVP, RIBC2, PSME1, FARSA, FAM117A, RP11-29H23.7, DVL2, ZC3HC1, AKAP17A, AC068279.3, KEAP1, RARRES2P1, RP11-536C10.3, SERPINB6,
HEXD, HMGN2P28, TEX101, NHLRC1, ASB13, RP11-835E18.4, ACTL10, C9orf152, BST2, MCRIP2P1, HMG20B, RPL35P2, KLHL2P1, KIT, RP11-834C11.7, BORCS6, ST8SIA6, PHKG2, RP11-477E3.2, AC010970.2, PARP4P3, UNC13D, MDK, POLD1, RP11-178L8.4,
FAM30B, PTPN2P2, ST3GAL3, RILPL2, CARD9, RANBP1, MCOLN1, NFE2, LYL1, SCAMP2, HACL2, BCAT2, AC006014.7, PFKL, TSPAN32, HOPX, AKR7A2, MRPL16, HOOK2, LRSAM1, ZNF826P, GNA15, NKX2-3, AP2M1, DUX4L34,
GSDMD, TALDO1, THAP4, RP11-69H7.2, HERC2P10, CD34, CICP13, ZNF362, CALHM6, ALG3, GOLGA8H, C10orf95, METTL24, HERC3, DIPK1B, GTF2IP23, NUDC, RAD23A, RP11-71H17.1, MACROH2A1, ARL2, CLN3, FAH, SLC39A3, RAD51,
MSX2P1, RALY, GPR146, NOXA1, RNF220, NENF, GTPBP3, HLA-DRB1, RP11-108O10.8, XKR3, SH2D3C, MAP4K2, AC026150.6, SRD5A3, PPIAP29, LINGO3, DGCR6L, ARID5A, IGHJ1, HNRNPA1P76, ZFP36L2, MLF2, ZNF696, AC004985.12, NR1H2,
RNF130, RARRES2P4, TRAV22, ZFAND2B, SNX20, GP1BB, RP11-382B18.5, EGFL7, TIPE2, GCHFR, EPDR1, ACD, CYTL1, DYTN, LMO2, RP11-219A15.1, LTC4S, AC079753.4, CTB-54O9.9, NHLRC4, ZNF804A, GUCY1A1, IRF5, UCN, CCDC192,
CIAO3, RP11-686D22.7, LKAAEAR1, LAGE3, NCBP2AS2, SLC37A1, RP11-504G3.4, POLDIP2, DCST1, AC009133.22, PSMB10, SEPTIN6, NME4, MPI, CASTOR1, LRRC53, ELOA3P, RBM14-RBM4, RP11-478C6.5, SLC22A16, LYSMD2, ANKRD65, AC104451.2, ECH1, SLC16A6P1,
ETS2, RNASET2, CPLANE2, ACADS, CBR3, TACO1, CD74, GPX7, IGHJ3, CHST7, TRAPPC6A, ICAM4, RP13-582O9.6, MPV17, PABIR3, HEMGN, SPG21, PGM5P4, PYCARD, ACR, RAB37, WDR46, BAK1P1, BCAP31
